Organism: Homo sapiens
Source: Harmonizome dataset GO Biological Process Annotations 2015
Set type: biological process

Genes (118):
- MT-CO1 (mitochondrially encoded cytochrome c oxidase I)
- COQ7 (coenzyme Q7, hydroxylase)
- NDUFA5 (NADH:ubiquinone oxidoreductase subunit A5)
- ATP5PD (ATP synthase peripheral stalk subunit d)
- ATP5MG (ATP synthase membrane subunit g)
- ATP5F1D (ATP synthase F1 subunit delta)
- UQCRC1 (ubiquinol-cytochrome c reductase core protein 1)
- DLD (dihydrolipoamide dehydrogenase)
- UQCRH (ubiquinol-cytochrome c reductase hinge protein)
- SDHA (succinate dehydrogenase complex flavoprotein subunit A)
- NDUFB3 (NADH:ubiquinone oxidoreductase subunit B3)
- TAFAZZIN (tafazzin, phospholipid-lysophospholipid transacylase)
- MT-ND3 (mitochondrially encoded NADH dehydrogenase 3)
- SDHAF2 (succinate dehydrogenase complex assembly factor 2)
- SNCA (synuclein alpha)
- COX6B1 (cytochrome c oxidase subunit 6B1)
- COX7C (cytochrome c oxidase subunit 7C)
- ATP5PB (ATP synthase peripheral stalk-membrane subunit b)
- NDUFS7 (NADH:ubiquinone oxidoreductase core subunit S7)
- UQCRFS1 (ubiquinol-cytochrome c reductase, Rieske iron-sulfur polypeptide 1)
- NDUFV3 (NADH:ubiquinone oxidoreductase subunit V3)
- NDUFA8 (NADH:ubiquinone oxidoreductase subunit A8)
- ATP5MC3 (ATP synthase membrane subunit c locus 3)
- COX6A1 (cytochrome c oxidase subunit 6A1)
- ATP5MC2 (ATP synthase membrane subunit c locus 2)
- NDUFB5 (NADH:ubiquinone oxidoreductase subunit B5)
- PINK1 (PTEN induced kinase 1)
- UCP1 (uncoupling protein 1)
- MT-CO3 (mitochondrially encoded cytochrome c oxidase III)
- ETFA (electron transfer flavoprotein subunit alpha)
- NDUFV1 (NADH:ubiquinone oxidoreductase core subunit V1)
- COX7B (cytochrome c oxidase subunit 7B)
- NDUFAF1 (NADH:ubiquinone oxidoreductase complex assembly factor 1)
- WDR93 (WD repeat domain 93)
- ATP5PF (ATP synthase peripheral stalk subunit F6)
- NDUFV2 (NADH:ubiquinone oxidoreductase core subunit V2)
- COX7A2L (cytochrome c oxidase subunit 7A2 like)
- MECP2 (methyl-CpG binding protein 2)
- MT-ND1 (mitochondrially encoded NADH dehydrogenase 1)
- NDUFS8 (NADH:ubiquinone oxidoreductase core subunit S8)
- MT-CO2 (mitochondrially encoded cytochrome c oxidase II)
- COX6C (cytochrome c oxidase subunit 6C)
- UQCRB (ubiquinol-cytochrome c reductase binding protein)
- NDUFB6 (NADH:ubiquinone oxidoreductase subunit B6)
- NDUFA9 (NADH:ubiquinone oxidoreductase subunit A9)
- NDUFA1 (NADH:ubiquinone oxidoreductase subunit A1)
- ATP5MC1 (ATP synthase membrane subunit c locus 1)
- COX5A (cytochrome c oxidase subunit 5A)
- NDUFB2 (NADH:ubiquinone oxidoreductase subunit B2)
- ATP5F1C (ATP synthase F1 subunit gamma)
- PPARGC1A (PPARG coactivator 1 alpha)
- NDUFC1 (NADH:ubiquinone oxidoreductase subunit C1)
- ALDH5A1 (aldehyde dehydrogenase 5 family member A1)
- CYC1 (cytochrome c1)
- ATP5ME (ATP synthase membrane subunit e)
- MT-ATP8 (mitochondrially encoded ATP synthase 8)
- UQCR10 (ubiquinol-cytochrome c reductase, complex III subunit X)
- NDUFB8 (NADH:ubiquinone oxidoreductase subunit B8)
- NDUFS2 (NADH:ubiquinone oxidoreductase core subunit S2)
- NDUFC2 (NADH:ubiquinone oxidoreductase subunit C2)
- NDUFS4 (NADH:ubiquinone oxidoreductase subunit S4)
- NDUFS1 (NADH:ubiquinone oxidoreductase core subunit S1)
- NDUFA7 (NADH:ubiquinone oxidoreductase subunit A7)
- SCO2 (synthesis of cytochrome C oxidase 2)
- UQCRQ (ubiquinol-cytochrome c reductase complex III subunit VII)
- NDUFS3 (NADH:ubiquinone oxidoreductase core subunit S3)
- COX5B (cytochrome c oxidase subunit 5B)
- MT-ND2 (mitochondrially encoded NADH dehydrogenase 2)
- NDUFA11 (NADH:ubiquinone oxidoreductase subunit A11)
- CYB561 (cytochrome b561)
- SOD2 (superoxide dismutase 2)
- DMAC2L (distal membrane arm assembly component 2 like)
- NDUFA13 (NADH:ubiquinone oxidoreductase subunit A13)
- SDHB (succinate dehydrogenase complex iron sulfur subunit B)
- ATP5F1E (ATP synthase F1 subunit epsilon)
- NDUFB11 (NADH:ubiquinone oxidoreductase subunit B11)
- ATP5PO (ATP synthase peripheral stalk subunit OSCP)
- NDUFB9 (NADH:ubiquinone oxidoreductase subunit B9)
- COX4I1 (cytochrome c oxidase subunit 4I1)
- UQCR11 (ubiquinol-cytochrome c reductase, complex III subunit XI)
- NDUFAF2 (NADH:ubiquinone oxidoreductase complex assembly factor 2)
- COX10 (cytochrome c oxidase assembly factor heme A:farnesyltransferase COX10)
- NDUFAB1 (NADH:ubiquinone oxidoreductase subunit AB1)
- NDUFB4 (NADH:ubiquinone oxidoreductase subunit B4)
- UCP3 (uncoupling protein 3)
- MT-ATP6 (mitochondrially encoded ATP synthase 6)
- ETFDH (electron transfer flavoprotein dehydrogenase)
- NDUFA3 (NADH:ubiquinone oxidoreductase subunit A3)
- NDUFC2-KCTD14 (NDUFC2-KCTD14 readthrough)
- MT-ND4 (mitochondrially encoded NADH dehydrogenase 4)
- NDUFB7 (NADH:ubiquinone oxidoreductase subunit B7)
- NDUFB1 (NADH:ubiquinone oxidoreductase subunit B1)
- UCP2 (uncoupling protein 2)
- NDUFB10 (NADH:ubiquinone oxidoreductase subunit B10)
- ATP5F1B (ATP synthase F1 subunit beta)
- MT-ND5 (mitochondrially encoded NADH dehydrogenase 5)
- COX15 (cytochrome c oxidase assembly factor COX15)
- COX8A (cytochrome c oxidase subunit 8A)
- NDUFA10 (NADH:ubiquinone oxidoreductase subunit A10)
- NDUFA6 (NADH:ubiquinone oxidoreductase subunit A6)
- SDHD (succinate dehydrogenase complex subunit D)
- NDUFA12 (NADH:ubiquinone oxidoreductase subunit A12)
- NDUFA2 (NADH:ubiquinone oxidoreductase subunit A2)
- NDUFS6 (NADH:ubiquinone oxidoreductase subunit S6)
- MT-CYB (mitochondrially encoded cytochrome b)
- COXFA4 (cytochrome c oxidase associated subunit FA4)
- CYCS (cytochrome c, somatic)
- BDNF (brain derived neurotrophic factor)
- COQ9 (coenzyme Q9)
- ATP5F1A (ATP synthase F1 subunit alpha)
- UQCRC2 (ubiquinol-cytochrome c reductase core protein 2)
- MT-ND6 (mitochondrially encoded NADH dehydrogenase 6)
- NDUFS5 (NADH:ubiquinone oxidoreductase subunit S5)
- MYBBP1A (MYB binding protein 1a)
- ATP5MF (ATP synthase membrane subunit f)
- SDHC (succinate dehydrogenase complex subunit C)
- ETFB (electron transfer flavoprotein subunit beta)
- MT-ND4L (mitochondrially encoded NADH 4L dehydrogenase)

Gene list: electron transport chain
A process in which a series of electron carriers operate together to transfer electrons from donors to any of several different terminal electron acceptors to generate a transmembrane electrochemical gradient. (Gene Ontology, GO_0022900)
Link: http://amigo.geneontology.org/amigo/term/GO:0022900
